GO term: cofilin-actin rod
Species: Mus musculus
Database: Gene Ontology annotations
Description: A cellular structure consisting of parallel, hexagonally arranged actin tubules, comprising filamentous actin and disulfide cross-linked cofilin multimers.
Identifier: GO:0090732
Parent terms: is a actin rod
Aspect: cellular component
Evidence codes: IEA electronic annotation; ISO sequence orthology

Genes annotated directly (1):
- Cfl1 (cofilin 1, non-muscle): located in, ISO; IEA
